ZNF705G (zinc finger protein 705G)
Homo sapiens, ChEA3 tissue library, other lower GI

Content: genes co-expressed with the factor in samples of this tissue

Co-expressed genes (300):
RP11-707E21.1, ZDHHC20P3, RP11-438N5.4, AC005008.3, NOL8P1, NAP1L4P2, SCGB1D5P, DPH3P2, RP11-809H16.3, EEF1A1P37, AP000362.1, TRIM60P19, CCNT2P1, RP11-573M3.4, MTCO2P8, RP11-74D3.2, COX20P2, OR11H6, OR7E129P, RP11-417B4.3, RP11-959F10.6, RPL7L1P8, RP11-360D2.1, SRD5A3P1, AMD1P2,
CTB-31C7.3, AC010153.3, ZDHHC20P1, OR2AI1P, OR4D9, RP11-243J16.8, TMBIM7P, TPT1P3, AC144838.3, NDUFAF4P2, DCLRE1CP1, SYT14P1, CH17-262O2.2, RP11-451F20.1, TKTL2, SUB1P4, MTATP6P16, OR52L1, TRAV20, VN1R20P, TCEAL4P1, LARP7P4, RP11-895M11.2, CTD-2542C24.9, NPM1P13,
RP11-122G18.9, RP11-142C4.4, MTCO1P4, CTC-479C5.11, SNRPEP5, AC125634.1, AC078899.4, CBX3P1, SUMO1P2, RP11-642E20.2, OR6C76, RP11-109G23.1, HPRT1P1, BNIP3P38, RP11-60E8.3, HMGB3P15, HMGB3P17, CTC-575C13.3, MTCO2P17, RP11-234B24.5, RPS3AP3, PIGFP1, RP11-79C6.1, TPST2P1, RP11-528A10.2,
AC079753.5, HDGFL1, ASCL4, OR5B21, PPP2R2DP1, AC133551.1, CDC27P2, CTC-559E9.9, SLC25A51P2, GS1-257G1.1, TP53TG3F, NPM1P4, DPPA3P2, RP11-795A2.3, OR51B6, CDC14C, TAF13P2, AL356806.3, TPT1P1, HCFC2P1, OR2M7, VN1R51P, MS4A6E, INSM2, GABRG1,
RP11-247I13.6, RP11-609L3.2, CTD-2619J13.1, DEFB132, AGPS-DT, RP11-88H1.1, IFNA1, RP11-667M19.1, MTCO2P9, GPR149, VN1R93P, MAGEA9B, YPEL5P1, RP11-46I8.1, RP11-401G5.1, RP13-26D14.2, CTC-260E6.9, KB-1042C11.1, RP3-401D24.1, HSPE1P18, SFR1P1, MCIDAS, BNIP3P15, OR9A1P, AC006116.22,
NMNAT1P3, ZNF299P, RPL7P22, RP4-641G12.3, RP11-681L4.1, TRGJ1, TRGJ2, RP11-420K14.3, C1GALT1P3, AC009541.1, RP11-1084J3.1, EIF4A2P1, RP5-874C20.7, RP11-35D5.4, RP5-874C20.6, MTCO1P31, MTCO1P21, ETF1P1, RP11-28B23.1, MTCO3P17, IMMP1LP3, NUCKS1, AC026369.1, RP11-89C3.2, COX8C,
RP11-360O19.1, AC006445.7, RP11-568K15.2, MTND5P9, SPINK14, CYCSP35, ZNF519P1, TMSB4XP8, FABP9, IRF5P1, PRELID3BP6, RPL21P110, RP11-252P18.1, ZNF840P, AK3P2, SETP8, MTCO1P8, KERA, ANKRD26P4, NIFKP6, NDUFB4P10, AC005357.1, RP11-123N4.4, ISCA1P1, BMS1P13,
YWHAEP3, RP11-368P15.1, RP11-509P12.1, RP11-478C6.5, EDDM3B, RP11-1259L22.2, MTCO2P33, OR52Q1P, ASNSP1, LINC02694, MTND4LP22, AC022153.1, RP11-731C17.1, RPL9P15, TXNDC8, NIFKP9, CMB9-14B22.1, DBX2, BNIP3P36, RP13-88F20.1, RP11-512F24.1, RP11-344N17.3, RFESDP1, RP3-405J10.5, CTD-3116E22.6,
RP11-616M17.1, RP11-111F16.2, RP11-608O8.2, MTCO3P44, MTND3P23, MTND1P5, UBE2Q2P10, RP11-511I11.1, OR9N1P, MS4A3, HSPD1P9, RP11-963H4.2, SLCO1B7, MTND1P36, RP1-39G22.4, MTATP6P15, HNRNPA1P4, ZNF729, ZNF367, RP3-347M6.2, MTPN, DEK, CDK1, RP11-575C1.1, SRP68P3,
RP11-638I8.1, Z95704.3, MTATP6P18, SLFN14, CD24, TPM4P1, DBF4P1, RP11-1017G21.3, RP3-425C14.6, RP11-529A4.7, RPL39P38, NDUFAF4P3, RP11-504P24.5, BTF3P6, RP11-116B13.1, CXADRP2, RP3-343K2.4, DUXAP1, RUMY3, OR51B3P, MT-ATP8, CT45A11P, SNX6P1, RP11-586E1.1, AF224669.3,
ANP32E, HIGD1AP11, ZNF209P, CTC-260E6.7, FNDC3CP, SLC22A24, CYP51A1P1, OOSP1P2, MTCO2P21, PGRMC1, NAP1L1P2, LHX9, ECEL1P2, SAR1AP4, SP9, RP11-925D8.3, SMC4, RP11-697H10.1, TMPRSS11CP, FBXL21P, AC108868.3, SEPTIN10P1, TRIM64B, AC139103.1, DEPDC1,
ZNF680P1, TIMM9P2, KARS1P2, RP11-349G13.3, FGF8, CDH10, DCPH1, AP1S2, LHCGR, TTK, CT45A3, AC022182.2, SCML2P2, CTC-412M14.5, SLC25A36P1, SETP17, RP11-210N13.1, ERVFRD-3, BEND7P1, ANKRD30BP3, TOP2A, HNRNPA3P12, PTGES3, AL121578.5, AKR1B10P2
